Gene set: intermediate stratum of r2Tr
Species: Mus musculus
Database: Enrichr library Allen Brain Atlas
Set type: genes expressed above or below the brain average in a brain structure
Resource: http://www.brain-map.org/

Up-regulated or higher (301):
Abca1, Abca9, Abcc10, Adamts14, Adamts3, Agtr2, Ak8, Alg14, Ankrd16, Ankrd9, Ano10, Ano7, Anxa2, Anxa9, Arhgap9, Asb17, Atp5mf, Bcas1, Bcl2l13, Blvra, C16ORF72, C17ORF99, C1ORF116, C1ORF158, C2cd2,
C5ORF47, C5ORF63, C9orf72, Cacybp, Cad, Calcb, Caprin2, Card9, Cast, Ccdc110, Ccr3, Ccr5, Cd151, Cd55, Cda, Cdx4, Cep152, Cep290, Cfap70, Cfl2, Cgrrf1, Chchd7, Chd9, Chodl, Chpf,
CHST6, Cidec, Clec4n, Clic3, Cmc1, Coq10a, Cpm, Cpvl, Crygn, Cst8, Gip, Cthrc1, Dach2, Ddx10, Ddx19b, Dffa, Diaph1, Dis3, Dis3l, Dmp1, Dmrt3, Dqx1, Dsc2, Eaf1, Echs1,
Eci2, Eef1akmt2, Elmod2, Epc2, Erich1, Esrp2, Esyt1, Evpl, Fam120b, Fam13c, Fam8a1, Fbln7, Fbxl18, Fbxo24, Fbxo40, Fchsd2, Fermt3, Fes, Fgd1, Fgf23, Fitm2, Gbp2, Gdap2, Gem, Gemin7,
Ghrl, Gimap1-gimap5, Glyat, Gmppb, Golph3, Grin2d, Gsc, Gsr, Gxylt1, H1f6, Hars1, Has3, Hbp1, Hccs, Hddc2, Helq, Hgsnat, Hhatl, Hibch, Hmcn1, Hmgxb4, Hoxc10, Hpn, Hspb8, Idua,
Igsf10, Il13ra2, Ints2, Iqcf5, Irak3, Isl2, Itga2, Itga3, Itga9, Itgb1bp2, Itpr2, Itpr3, Jak1, Jkamp, Kcnj14, Kcnrg, Kctd10, Khk, KIAA1407, KIAA1919, Kif3a, Sco1, Klk10, Klk14, L3mbtl4,
Lcorl, Lgals1, Lipa, LOC101928991, Lpcat2, Lrp5, Lrrc26, Lyg2, Lyzl6, MAGEA11, Med21, Mipol1, Mms22l, Mphosph9, Mrm1, Mrm3, Mrpl22, Mrpl37, Mrpl46, Mrpl47, Msn, Mtap, Mtm1, Mtor, Muc5b,
Myadml2, Myo6, Myom2, Ncf1, Nectin4, Neurod4, Nif3l1, Ninj1, Nipbl, Nol9, Nop10, Nphs1, Nrg3, Nsun3, Ooep, Orai1, Ostf1, P2rx6, P2ry2, Pacrg, Pals1, Paqr4, Pard3b, Parva, Pcdhgb5,
Pcyox1l, Pde12, Pdgfd, Pfn3, Pgm3, Phip, Phtf1, Pkn3, Pla2g12a, Plau, Plcd4, Pms2, Polg2, Polh, Ppig, Ppl, Ppp3r2, Prap1, Pstpip2, Pthlh, Ptpmt1, Pth, Pwwp3a, Tns1, Ramac,
Rassf10, Rbak, Rhbdd3, Rnaseh2c, Rpgrip1l, Rpp30, Sarm1, Sat1, Saxo6, Scamp1, Sele, Senp5, SERPINA3, Serpine1, Sftpc, Spp1, Shcbp1, Shisal2b, Shroom4, Slc10a4, Slc6a4, Smc1a, Xdh, Spdef, Spire2,
Spr, Srpra, Ssbp1, Stk32a, Surf2, Syt3, Tal2, Tapt1, Tas1r1, Tbc1d5, Tcf15, Tcf21, Thg1l, Timm8a1, Tiparp, Tmem126b, Tmem207, Tmem86b, Tnfaip3, Tnfsf13b, Tnk2, TPD52L3, Trappc1, Trex2, Triap1,
Tsen15, Tsks, Tspo2, Ttc36, Txnrd1, Tyw1, Ube2l6, Ufd1, Upp2, Usp25, Uts2, Vgll2, Vsx1, Wdr59, Xaf1, Zc3h12c, Zdhhc1, Zdhhc3, Zfp30, Zfp511, Zfp689, Zmat1, Zmym1, ZNF420, ZNF449,
ZNF454

Down-regulated or lower (300):
Aadac, Actl7b, Actn2, Acvr2b, Adgrv1, Aebp1, Agap2, Ano2, Ap1s3, Asxl3, Bcl3, Bex4, Bhlhe23, Bicdl2, Bik, Boll, Bpifa1, Bpifb4, Brdt, Btg3, C12ORF56, C16ORF78, C17ORF104, C1qb, C1qtnf2,
C3ar1, C3ORF52, C9ORF9, Cabp5, Capsl, Catsperg2, Cav3, Ccdc134, Ccdc180, Ccdc63, Ccne2, Cct6b, Cd19, Cd46, Cdc42ep4, Cdh11, Cebpe, Chrne, Cideb, Cldn4, Clec4g, Cmklr2, Cndp1, Cntln, Col25a1,
Col8a1, COMMD3-BMI1, Cpa5, Cpne2, Crabp2, Crip1, Csf3r, CSHL1, Ctxn2, Cwc15, Cxcr4, Cyp17a1, D2hgdh, Dapk2, Dapl1, Dapp1, Dennd10, Dmbt1, Dnmt3l, Dppa2, Dpt, DUSP13, Dusp2, Eif4enif1, Emp3,
Engase, Eno4, Enpp3, Ephx3, Eps8l3, Epsti1, Ercc8, Exoc6, Fam161a, Fam181b, Fancb, Fblim1, Fbxo17, Fbxw4, Fcgr2b, Fgd6, Fjx1, Fos, Foxa1, Fsd2, Fxyd1, Fzd2, Gap43, Gata3, Gnat2,
Gpr142, Gpr179, Gpr4, Gpr55, Gpx8, Grik5, Gstm1, Gtf2a2, Gtsf1l, Hacd4, Heca, Hemgn, Hhat, Hnf4g, Hook1, Hspa12b, Hyal1, Id2, Igsf8, Il16, Il34, Irf6, Itgae, Kcng3, Kcnh6,
Kcnk7, Kcp, Klf6, Klk4, Krt6b, Krt81, Lama4, Lgsn, Lhfpl2, Lingo2, Lrrc52, Lrrc8d, Ltf, Ly75, Lypd6, Mdfi, Med7, Meig1, Mesp2, Mmp21, Mpzl1, Mpzl3, Mrpl14, Msr1, Mycbpap,
Myl12b, Myod1, Myom3, Ncor1, Necap2, Nek8, Nfkbil1, Nkain3, Npas2, Npy, Nt5dc3, Nt5e, Nudt6, Nupr1, Nxph2, Olah, Omp, Or10q1, Or13j1, Or1q1, OR1S1, OR2T8, OR4C45, Or4m1, Or51d1,
Or56a4, Or6a2, P2rx2, Pamr1, Pard6g, Pcca, Pcdhac1, Pcdhga10, Pcdhga3, Pcsk4, Pheta2, Phex, Pkp4, Plac1, Plcb3, Pnrc2, Pof1b, Poglut2, Pou5f1, Ppef1, Ppef2, Ppic, Prph2, Prr9, Pth2r,
Ptprt, Pts, Rab34, Rad51ap1, Ramp2, Rbbp8, Rbm4b, Rbpms, Rfesd, Rfx3, Rgsl1, Rin1, Rlbp1, Rnf186, Rnf2, Rpl30, Sack1e, Samd11, Scgb3a2, Scn7a, Sebox, Sema3g, Serp1, Sestd1, Setbp1,
Sh3yl1, Slc10a1, Slc13a2, Slc14a2, Slc16a3, Slc1a3, Slc22a15, Slc25a35, Slc25a47, Slc44a4, Slc47a1, Slc66a1, Slc66a2, Slc6a19, Slc6a3, Slc6a7, Smagp, Smpd2, Smtn, Spn, Srms, Srpk3, Srsf11, Stag3, Stoml3,
Ston1, Stra6, Syt1, Syt5, Taar9, Tbc1d21, Tcp11l2, Tdrd1, Tdrd5, Tent5b, Tfap2d, Thsd4, Thumpd1, Ticam1, Tlr9, TMEM110-MUSTN1, Tmem119, Tmem144, Tmem171, Tmem236, Tmem53, Tnfaip8l1, Tnfsf13, Tpm3, Trem1,
Tspan10, Ttll10, Ttpa, Ugt2b5, Ulbp1, Unc5d, Ung, Unk, Upk3b, Uqcrq, Usp18, Vamp2, Vwa3a, Vwde, Wbp2nl, Wdr72, Wdr86, Xbp1, Xkr5, Zbtb8a, Zfp263, Zfp667, ZNF286A, Zswim3, Zw10
